# neurodevelopmental disorder with microcephaly, cortical malformations, and spasticity

Organism: Rattus norvegicus
Source: Alliance of Genome Resources disease annotations
Evidence codes: IEA electronic annotation

An autosomal recessive intellectual developmental disorder characterized by developmental delay, microcephaly, impaired speech and ambulation, epilepsy, and cortical malformations, with a relatively wide spectrum of severity ranging from early death to intellectual disability with mild motor impairment, that has material basis in homozygous or compound heterozygous mutation in the TMX2 gene on chromosome 11q12.

Associated genes (1):
- Tmx2 (thioredoxin-related transmembrane protein 2): implicated via orthology, IEA based on TMX2 (Hsa)

Identifier: DOID:0070832
Synonyms: NEDMCMS; VANDERVORE-SCHOT SYNDROME
Parent terms: is a autosomal recessive intellectual developmental disorder; is a microcephaly; is a Muscle Spasticity
